# Bach1::Mafk

Organism: Mus musculus (genes given as human orthologs)
Source: Harmonizome dataset JASPAR Predicted Mouse Transcription Factor Targets 2025
Set type: transcription factor
Association: target gene-transcription factor associations predicted using known transcription factor binding site motifs
Measurement: association by computational motif search

Genes (2500):
SPIN2B, PRAMEF7, KRTAP4-5, VN1R5, ZNF34, PRL, SYCP3, DEFA6, SSX4B, OR5P2, KRTAP4-3, CLDN34, CSTA, ZNF429, IFNA7, SLC22A9, LILRB5, SERPINA3, OR4C15, LOC107987479, OR5B3, FBXW12, KLK1, ALYREF, TRIM5,
OR8G5, MSANTD5, MAGEA10, SPOP, MRGPRX1, H2AL3, FAM9B, KRTAP10-11, RBMY1D, GBP6, SEC14L3, TAS2R14, OR2AG2, GSDMA, H2BC13, OR4X2, SLCO1A2, TCL1B, ORM2, SERPINA1, GSDMC, OR8K3, CCL21, POTEA, OR2T5,
OAS1, PCDHB5, OR7G2, OR7G1, RTL8C, CELA3A, LY6S, NLRP4, OR7E24, BCL2A1, MNDA, CLCN4, OR14C36, DDX59-AS1, KRTAP4-12, OR4B1, CYP3A5, SERPINB9, VN1R4, ZNF233, STS, KRTAP13-3, OR10A3, AKAP17A, GSTM1,
ERVFRD-1, SLFN11, OR6B3, CD209, OR2AJ1, ISOC2, FPR2, OR10AG1, CD300LF, HAVCR1, GBP2, APOL3, UGT1A3, RDH16, KBTBD12, TNFRSF10D, ZNF845, CD200R1, AADACL4, RNASE3, S100A9, OR10A2, SYT14, SPCS3, OR5AL1,
PPP1R2B, CLEC4C, GZMB, LEFTY1, FEM1C, NLGN4Y, TPCN1, ASDURF, SPAM1, H2AB2, TAAR8, ENPP7, IFT70B, OR4A16, TAS2R10, PCDHB16, KLRC1, EIF1AY, CHIA, ZNF780A, MAGEB6, SLC38A1, CDCA5, ZFPL1, PZP,
KRTAP5-2, NLRP1, OR10G3, SULT2A1, AOC1, OR52N2, DRC10, CYP4F12, H2AC4, NT5DC3, SGK3, TMEM125, ACOT1, ARHGEF6, MLXIPL, UGT1A7, PCBD2, PNKD, SLC22A13, CORIN, RDH13, SLFN12L, CD1D, CLEC2D, SLC29A3,
BPIFA1, DCUN1D1, OR8D1, SPATA31H1, SH2D3C, PLSCR3, OR3A1, OR4C46, LGALS3, C4A, CHAC1, CES1, GAL3ST3, TELO2, ITIH6, CD55, SLC60A2, KHDC1L, CSF3, PRSS2, SPINK9, ARHGAP9, KLRB1, OR10H2, ZDHHC11,
PCDHB13, CLCNKA, CWC22, CCT6B, ENDOU, XRN2, OR7D4, OXCT2, MCUB, KLK6, PLPP6, BPNT1, CXCL10, LMBR1, CCL8, PRR23B, MPEG1, COL6A3, TRMU, ADGRF1, FA2H, SREBF1, DYNLT1, CDH17, RSBN1L,
TMT1A, DYNLT2, AK1, RETNLB, MYL9, FZR1, TTC34, FAM181A, ALDOB, APIP, ACAD10, HBA2, GAD2, PEDS1, SLC6A20, CCDC154, GPR3, HNRNPL, SAMD5, VAMP5, SLC25A37, DSG1, KLHL31, MIDN, LRIG3,
RPS20, IL4R, EIF2S1, KCNIP1, DDX18, ATP6V1D, STRA6, PLSCR1, NUDT16, LAMA4, OR10C1, COQ8A, OAS3, EPN3, GSE1, OR10G9, GPAM, NOMO3, PRDX5, PANX3, EMC7, CSDC2, OAS2, ACOD1, MYO7B,
XRN1, KNG1, GDF2, MRPL41, VPS25, NUP50, LOC112694756, RNASEK, APH1B, SIRPB1, DPEP2, CES2, HELZ2, LYPD3, KLC3, KRT5, KRT33A, SRP54, OR2H1, OR52L1, PPY, TMEM52, ALPP, CXCL3, MAP3K3,
SSTR5, MAGEB2, GPA33, ANO7, TEX19, CYP8B1, BOLA2B, SNRPA1, ACOT9, CCL27, NANOS2, GNPDA1, SHROOM4, HSD3B1, ARHGAP40, CRYBA2, FSCN2, SMIM44, COX4I2, OR7A17, PRPS1L1, ZNF830, PRSS54, SAMD11, ACAA1,
STK4, RPS21, SYCP2, QRSL1, CIRBP, CCDC200, ZRSR2, CCDC179, OR52B6, ATPAF1, MEMO1, SCO2, CALML5, TAFAZZIN, DEUP1, CCDC188, IQCK, SERPINB3, C1QTNF2, TRIM69, HEMGN, CXXC1, RBMS3, MSMB, NDUFB6,
ADGRG1, FAM180A, ETNK1, OR52D1, EEF1E1, CYP27B1, SLC44A2, OR4C6, KIAA1755, SH2D7, RASSF3, ABCF3, CTXN3, SLC51B, ALPK3, DDX56, KY, CTAG1B, RFXANK, TMEM270, INSL5, MYBPH, HSP90B1, TACR1, CARD19,
PHGDH, SPMAP2, GK, PDZD7, ZNF212, NAP1L2, CCL2, SOAT2, TBL3, SPMIP11, BHLHE22, SENP2, SCNN1G, AMOTL1, OSER1, KRT26, SAMTOR, MMP1, CPSF3, OR2D2, DDIT4, GPD2, FCGR2C, FAAP100, PUS1,
CPA4, RGSL1, HGFAC, TAGAP, DCAF12L2, SYNGAP1, LY6L, OR4E1, BLNK, OR8H3, ALDH1A1, PFDN1, BTBD17, SMIM20, SLC27A2, P2RY6, LYRM7, PADI6, SLC3A1, VPS18, STK25, TMEM273, RAB1A, RAB43, FRK,
NDUFA2, DEFB119, TTR, USP6NL, TAF9, ACKR2, PSME2, H4C15, PCK2, CCDC42, NR1D1, CDC20B, COL16A1, IQCF1, ADCY8, CNKSR1, ASB17, OR14A2, ST20-MTHFS, KRTAP11-1, OR2A1, CDK15, LIM2, CD164L2, PDE4B,
ANG, SPNS1, UBR1, LIPC, CLEC4M, DNAJB1, TECR, SPDL1, ERMAP, CCDC17, SPATA31F1, MMP3, UBE2D3, OR5AN1, PEPD, CAPN10, MROH2A, OR2AT4, NAF1, MICA, EMP1, OR8I2, ZNF358, PPP1R15B, SDR42E2,
NXPH3, CLDN20, ATP6V0D1, RIPK3, RNF112, WDR82, PSTPIP1, MC1R, CLDN6, RNASEH2A, BDKRB1, AQP11, SMUG1, CHI3L1, LACTB, HSPB7, EIF4A3, TEKT4, POGZ, ADAMTS9, DNMT3B, DEFB4B, FAM222B, GIMAP8, STYX,
PTGIR, CYB5R4, ATP6V0A4, RBM5, APOC4, MYO3B, SLC16A3, KAT5, OR10Q1, FBXL2, RMDN3, KPNA2, CLDN19, MAPK1IP1L, SERPINB1, ELL, IFIT1B, PDZK1, PRSS37, FLII, CAPSL, CES3, FHIP1A, OR4C45, HS1BP3,
PPP1R14A, DEFB132, UBL4B, IL11, EFHC1, CLDN1, PLD3, EVI2B, CES5A, LSG1, TEK, OR5M11, PNRC1, KRT34, POLE4, CEP170B, NKX6-3, PITRM1, NANOS3, KRT6C, KCNS1, STK24, PPP4R3C, TULP1, SLC25A16,
SPINK4, PIGBOS1, ST3GAL2, YIPF4, PNMA2, PCDH1, TBK1, KCNG4, HELQ, MRPS18C, ENTPD4, TMEM37, GGT5, HEATR3, VPS37C, EPX, SLC13A3, ZWINT, YIF1A, UBB, MYADM, PRKCG, LPIN3, TRIT1, SND1,
SECTM1, SMIM40, CHRNA4, SRXN1, NMS, GDNF, GPNMB, TXNRD3, TOMM70, PDIA2, DPM3, BBLN, MUC3B, PSMD7, RNF19A, FLT3LG, ANXA4, THBS1, ALKBH2, POLR2J3, EXOC8, SPRTN, CD300LB, TSLIG3A, SLTM,
AKAP14, SYT12, ATOSB, OLA1, LY6K, ATF4, SLC45A4, TPSB2, CTTN, CMBL, ZNF605, C5AR2, PTGES, RPL15, TAF7L, CYP19A1, EIF1, GMNN, WNT8A, OR11H4, REC114, GMFB, CNTNAP2, HPSE, MDGA1,
RPS6KL1, OVCH2, LY6G6F, TUBB, TMEM204, NODAL, PXMP4, OR10AD1, SAC3D1, ABHD17A, VRK3, GUCA1B, PLA2G10, CDC42SE1, CIDEC, INSYN2B, NAALADL1, TMEM175, GAK, TAOK3, TEKT5, CXADR, BCL6B, CDK19, ZFYVE9,
SEPHS2, CAPN2, UBE2J2, ARRDC1, GFRA4, SLC48A1, KICS2, SCAF1, CNRIP1, HOOK2, KRTAP29-1, DNAJA3, VASN, PDHX, ATG4A, POMP, ROS1, NLRP9, AIPL1, KIF1A, OR8B12, CHMP6, MRPL4, NNT, SLURP1,
NNMT, DTD1, SLCO6A1, KCNN1, LIX1, CIMIP2A, DENND1B, SCG2, ABI3, SERAC1, UNC93A, HOXD11, ATG101, TTC39A, KCNK2, DEFB129, SDHAF2, COQ5, CCDC68, EIF2B3, PCNX2, ATP6V0A2, PTPN2, EPHX4, GPAT4,
XRCC4, RCN3, TMEM167A, NMNAT2, HSD17B2, RHOT2, NMUR1, RTN4IP1, TMEM74B, OTOP2, FAM110A, MEF2B, BORCS8, CCDC78, PLEKHB2, RNLS, TARM1, EHBP1, LAIR1, RARG, RAB3C, LCN2, MIS18A, SLC7A11, TIMP4,
RPL22, SLC17A3, CLEC2L, INKA1, ADAD2, SLC30A1, EPOR, B3GNT5, RSU1, ZC3H6, KIF21A, SMCO3, FER1L6, ERMARD, ZNF239, LALBA, ADCK5, CDK2AP1, TSR1, SLC25A22, AKR1A1, NRROS, OR5K2, MOCS2, ANXA2,
PLA2G6, ALOX12B, CDC34, RPA3, UMAD1, YIPF7, CX3CR1, ALDH3B2, RPL3, MYBPC1, KRT24, PCDHA9, CD8B2, UBA3, TMEM219, PID1, MTLN, NPR2, MYO1E, ARID3C, C5, FNDC11, MPP3, ATP1B4, RNF26,
ABCB10, SPPL2A, UBP1, TAS2R38, ASPNAT, SPATA3, HOXD1, JPT2, VMP1, GATAD1, GDPD3, PTRH2, LONP1, TMEM225, MYH15, REX1BD, DNAJC18, GNA15, TBXA2R, PLA2G2E, CLEC4A, YWHAZ, NARS2, RPL14, ZC3HC1,
GALNT14, PRDX2, LRPPRC, CYB561, THSD8, DCPS, PTRH1, POU1F1, AK8, MOCOS, TALDO1, GIMAP5, CDH26, FCRLB, CRISPLD2, HNRNPF, DYRK1B, PDPK1, LIN7B, PIH1D1, CD302, ALDH16A1, SLC23A1, GPR137C, TIMM13,
LEAP2, KIF4A, FAM187B, KDM6A, TOR4A, ARHGAP44, CALML3, GPR153, CABP4, OTOS, KLHDC2, GABRG2, FAM167B, PVRIG, ABCD4, RPL36, DCUN1D4, SYNPO2L, OR5T3, TSPAN32, CRY2, IL22RA1, PABIR2, EPHA6, PRDM14,
RUNX3, AAGAB, SPATA17, MRPL18, PNOC, TSEN34, FRG2C, TXLNB, PGLYRP3, SHPRH, KLHL18, OTOL1, PSMC3IP, METAP1, UBE2M, OR4K1, NUP155, MAP2K1, IL23R, GPIHBP1, SOX9, DYDC1, HAUS7, GPR65, GCGR,
NHLRC1, VAMP1, LIX1L, CFAP300, ZNF892, IL17F, EPB42, GREM2, SGMS2, ATP2A1, MCOLN3, ENTHD1, PDE6G, APOF, PDE4D, CS, H2BC5, TEX44, CARHSP1, LRRC3B, SAP18, REG1A, RNFT1, TANK, DNAH2,
OR1D2, TTC1, PRSS51, MMP7, NUDT19, KYNU, OLFM3, OR1A2, SCN4A, MRC2, NUTF2, TLE5, VAV1, TRDN, IL4, CMTM1, USP7, EXOSC1, OR5AC2, ZDHHC16, MINDY4, DNASE1L1, SPTLC2, PPBP, COLEC12,
LGSN, EVA1B, SPDYA, CRPPA, PRLH, FGF23, CEP128, CD59, KIAA0319, GRB2, SLC9A7, GNB1L, ERICH4, CDC5L, USP28, VGLL4, FAM13A, KIF3C, SLC7A3, SFTPB, IFIT3, CHST4, MRPS18A, POT1, ZNF324B,
TBX4, METTL6, TFAM, SLC24A4, GSTM4, LTK, ODAD4, DHRS7C, SLC28A2, VTA1, ZNF724, POLR1F, TSPAN14, INPP5J, REG1B, ECHDC3, EPHX3, OR5AR1, AKR1B10, ZFAND2A, NFASC, MPC1, RIPPLY1, IPO4, SLC30A4,
ERCC6, HUS1B, KCNK3, SP8, TGFBR2, RAG2, FRMPD3, CXCL6, PMS1, ORMDL1, NTRK2, DNAJC7, CDH23, STC1, CDCP1, ENSA, TRAPPC14, CNOT12, CD5, CATSPERT, RCBTB2, ST3GAL4, SOAT1, MAD1L1, NUDT1,
TOGARAM2, GLT8D1, FGF7, VMA21, OR52M1, KLK12, FASTK, DPH6, PTPRH, MAP10, LGALSL, AIFM2, NDUFA10, ASIC3, CYP4F8, MIPEP, LRRC8E, TMEM275, FUT7, MGAT5, PKD1L2, CD4, RPP38, TNFRSF1A, CABCOCO1,
RWDD3, GCDH, ADAMTS1, PRRG4, TMEM238L, SYSRN, IDI2, ABHD3, PARG, TIMM23B, WDR49, GLRX3, PTHLH, NUP43, RIMBP2, AHNAK, STYK1, PCBP1, RAPSN, GABRA2, TTC39C, PLA2G4D, TCHHL1, PTER, CALCOCO1,
OR51S1, COL6A5, PHYKPL, SPINK1, CROCC2, ZFAND4, SLC37A4, KAT6B, VEGFD, ZW10, AQP4, TNR, WDFY4, GUCY2C, RBPJ, TPH2, KRT84, GOSR2, RIIAD1, GPRC6A, ANGEL1, CTNNAL1, PNPO, KCNF1, HLA-DRB5,
RASA4B, REXO2, NDUFAB1, SPOUT1, DDIT3, CLEC1A, TMC6, TMC8, MRPL40, WNT7B, EGFL7, PRLHR, COX5B, COX16, RSPH1, ATP6V1G1, NRDE2, SYBU, BTBD3, CRYBB3, SPACA4, DEFB121, MYOZ2, PTH1R, ZNF541,
ENPEP, RBM33-DT, FBXL22, TRRAP, C1S, E2F2, ARAP1, SMU1, PCDH17, TCF12, ZNF561, TPPP2, REEP4, KNDC1, BEX4, TYK2, CREB3L4, HCAR3, MCTP2, TAS2R1, HORMAD2, IL1R2, TPPP3, FXYD1, HSD3B7,
CCNG2, ST3GAL3, TMEM121, BNIPL, RBFOX1, GABPA, TUG1, PRKAR1A, POU2AF2, TMEM200B, GPR68, GPR87, TMEM119, CAPN9, TSPAN17, G3BP1, RNF152, FAM234B, APLNR, TMEM63C, ZNF570, TOR1AIP2, GLT6D1, WAS, SLC16A2,
LGALS12, FANCM, CHRDL1, EXOSC4, ADGB, TRIM2, GALNT15, SUCLA2, PSMA6, CAPN12, SLAMF8, EXOC3L2, IRGC, KIF17, SH2D5, ATP6V0A1, TMEM107, SLC5A9, HOOK3, NLRC5, EVI5L, PRMT5, BSND, LRRC75A, GLT8D2,
CLDND2, MAVS, TSNAX, RXFP4, OR2L13, KRTAP7-1, MRPL51, DMPK, GPR88, METAP2, CDC42EP2, ISL2, KIF3A, PCED1A, TBPL2, VPS16, CHRM4, OPA3, CBY3, SIRT1, KIR2DL4, METTL13, FAM3C, CCND3, TRIM32,
STX11, GPR50, IL9, PIGQ, NHLRC4, GPRIN2, TRADD, VSIR, SMIM38, RBM24, SDAD1, TMEM190, MSRA, LCE5A, PCYT1A, CD160, NSMCE2, WASHC5, SUZ12, ZNF770, SPATA13, GP2, CHMP2A, OLFM1, ABCA7,
DNAAF6, SMIM23, PRDX1, SLCO4C1, SGCA, OR11H7, NDN, UBA7, SPC25, CT45A10, RAB27A, ISG20, LIMK2, HBE1, TPD52, AWAT1, MORC2, NCBP2, OR2A14, OBP2B, NCBP2AS2, TMEM160, TP53I11, GUSB, RBM12B,
SCARB2, OR6C70, SRCAP, ACTR2, C1QL2, IDS, LHX2, CNPY3, INPP5D, ASPRV1, AADACL3, ARHGAP15, AGRN, PLPBP, TLK2, DPEP2NB, C1QTNF12, CREB3L3, FAM177A1, CLSTN1, SULF2, EBF4, ZNF740, CCNT1, CYP2A7,
DPYSL2, CILP, SRPK1, CA3, SLC6A11, TIMM22, SLC24A1, DNAJC5, MRPS2, ADH7, AOX1, SLC15A3, CASP12, ATP5MJ, WFIKKN2, TMEM54, SENP3, CPSF6, ABCB6, TBX21, GSTM3, ZBTB12, DPH7, ZNF226, CCR1,
OR5P3, PITPNM2, USP50, PKD1, ANKRD37, CLDN18, MARS2, MMACHC, EIF6, OTUD6B, MGAT4B, BPHL, NFAM1, ADAT3, S100A3, MCC, TRPM2, PNLIPRP2, ASAP3, CCDC62, RPL22L1, SLC5A10, HASPIN, KRT14, TIMP3,
ADAMTS16, CSTPP1, NMU, TAFA4, NUDT11, GPX2, TUBA1B, SLC35E4, NTRK1, MNMIP1, XPO6, MIOS, TPM4, CEP295, AGFG1, NHSL3, PLEKHG4, LSMEM2, ARHGEF16, RNF113A, DDI1, FANCE, SMIM13, YY1AP1, ILF2,
LPAR2, HAP1, ARSJ, FNBP4, MMAB, MVK, ANO1, VPREB1, CIMIP1, MRGPRF, DNASE2, MYH8, AGAP2, DMD, RPS16, GNMT, ZNF519, TRAM1, DNAI3, CSF1R, ABCC12, EBPL, RBP3, CIMAP1A, FNDC9,
ABCA8, CPT1C, SLC38A3, MPZ, UFL1, USP2, RPL29, SLC24A5, MYG1, APCDD1, PDIA3, CATSPER2, SMIM35, TMEM68, OR5H15, GAB3, KANSL1, LIN9, CASTOR1, MRPL16, SPICE1, HGD, LENEP, GDPD1, GABARAPL1,
AP1G1, SKI, CXCR5, GAB2, DYNC1LI2, SFTA2, SSTR2, PLA2G4A, VAC14, RNF138, TDRD7, TESC, GTF2H5, NCOA3, CNGA4, LRCOL1, GYS2, IL36B, LFNG, ITM2B, PDE5A, UBE2Z, SLC23A3, PCLO, PRRT1B,
ROCK2, HMOX2, ASS1, FOXD4, MYO15B, TGFBI, ZSWIM3, KCNA10, DKKL1, TRMT9B, PFN3, PADI4, ADCK2, CLASP1, UBE2S, USP29, TNKS2, TSBP1, SPACA7, HARS1, GP6, STIL, WNT2B, ACTR10, ACTL7A,
OR4K15, GSX2, PRRG3, ARTN, DNAH7, MPG, HEATR9, FHIP2B, GARIN5B, CHST12, PRR16, IL10, CHP2, SNX12, IQCC, GRHPR, PLAA, ABCB1, DNMBP, MAB21L4, CYP2R1, ACOT8, SDR42E1, PAGR1, IRAK1,
ATXN7L2, THRA, WBP2, CCDC33, CDC37L1, MAJIN, NKIRAS1, SEC16B, IL31RA, ECI1, UCMA, NECAB1, CNGB1, RNF133, ALG6, ASAP1, G6PC2, ZNF250, EIF4E, PBLD, UQCRB, ZNF641, PLEKHG5, POLR3E, GAL3ST1,
SLC25A52, ZMYND10, CELA1, UBAP1L, HMGA1, FAM53A, REM1, GNL2, USP20, OR51B6, LIN7A, ANGPTL4, TRIM38, RIPOR2, LYPD1, RBM26, LAMTOR2, DDX3X, TM4SF19, FBXO43, ATP2C2, NLRC4, LOXL3, DGKE, TINAGL1,
PGF, CIROZ, NEIL2, BEAN1, SLC6A15, IFT57, LRRC57, RENBP, CDKL3, TRAPPC6A, AASDH, NAV2, SASS6, BLOC1S3, AIRE, EXTL2, PSMA1, HYPK, SLC39A9, SLC30A7, EFNA2, NKX2-3, PROCR, RBM8A, SEC23IP,
PCK1, YIPF6, SYT8, NANP, WDR75, MSTN, GLMN, DDN, ZSWIM4, NINL, ACBD3, DAZAP2, TIMM10, PHLDB1, ST6GALNAC6, PCDH15, SFI1, ANKS3, DNAAF8, SNRPD3, ADRM1, PTAFR, DIXDC1, TXN2, PDAP1,
AAR2, APOL6, NAGK, BUD31, IQCN, ACTN3, SERPINA6, NLRC3, BPIFA3, MSH4, LDHC, CMKLR1, GADD45B, KIAA1210, MAFF, RLN3, ADAMTSL2, CAVIN1, RINT1, POLDIP2, ISCA1, SDCBP2, SMIM33, VMA12, LPO,
POU2AF3, MINAR2, MICALL2, ENTREP3, ACSS1, TAF3, PSD3, LAX1, VIM, CD46, DTX4, SLC49A3, TSC22D4, DDX46, IL7R, MRPL13, CEBPB, RRAGA, PMP22, FCER1G, TM4SF4, LY6E, KDM1B, IGDCC3, RTP1,
LYPD2, MRPS21, GRIA3, BEST3, CNIH3, RAB4A-AS1, TAAR1, ABHD16B, CDC7, GRAMD2B, AHR, TRAF3, OR51G2, ATP5PO, SMIM32, LRRC14, TM6SF1, RECQL4, PHF20L1, ARMH2, TEX13D, QTMAN, KBTBD7, COPS8, INHA,
UBC, GSTP1, TAS2R13, MS4A18, TRPV2, SCN2A, S100B, BPNT2, HS6ST2, YDJC, SCLY, SOX8, CMAS, CNTN6, ERICH3, TRMT2A, PLXNA3, KSR1, EHD3, KLF17, RANBP1, NPRL3, TRAPPC9, ADAM9, IQSEC1,
RRH, DAGLB, BRD3, CCDC158, SNX19, FUCA2, CLTB, HMCN1, IQCF6, BMPR1B, SELE, CDCA3, PRIMA1, UGT1A1, USP5, PLAAT1, LRRC7, BCO1, GYS1, MTHFD1L, MS4A6A, OR4F17, LTF, PIP5K1B, RPL36AL,
TBX2, KLK9, IRGM, ESD, CCDC80, TMC2, SHCBP1, PDE6B, BBS12, TOE1, F12, CTSD, TP53RK, STX19, SH2D4B, SMOX, ATG9B, HSH2D, MDC1, PDHA2, AP3M1, CA14, SCAF8, OPRL1, TMEM92,
HOXC8, FYTTD1, MTARC2, CKS1B, ABCB8, KCNC1, CLCA2, SPINT4, CCDC12, CD79A, CFC1B, SSB, IL13, CLHC1, NFKBIL1, SH2D1B, ACRV1, CEACAM19, SERPINA12, SCCPDH, SMARCA2, NUB1, ZHX1, GORASP1, TTC21A,
PCDHA4, ANKRD13A, KCNC2, TJAP1, PLK4, TUT1, SLC16A12, CPNE6, PRR11, OLFML1, EVA1C, POU5F1, ACAD9, VKORC1, TAS2R16, DNAL4, WDR47, CALML4, GMIP, BACH2, UBN2, ADPRS, CCDC170, HFE, RNASE9,
TDRKH, RNF168, SEMA3E, CRACR2B, TFAP4, AUTS2, GABRQ, PPP6R1, FBLN7, PIGH, SPAG6, STK40, BMP10, TAFA2, SLC31A2, CBR1, SMIM7, SKOR2, LRRC26, ADCY1, CTTNBP2, EMILIN2, NICOL1, IL12A, MAP4K2,
CAMSAP2, XAF1, RPSA, IL9R, SCGB1D1, BLOC1S2, SOX18, OR2A5, LTBP3, ARMC9, RUSF1, NOTCH1, PEG3, GBE1, CLIP3, PSMD11, SERPINA9, DKK4, DNAJB12, LOX, HOXD9, TNP2, DYTN, ZNF385C, FITM2,
MSL1, SLC5A4, IPO11, IL2, CHST13, OAZ2, GALNT12, FLCN, CSTF2, PTGS2, CDK14, NME7, OCEL1, CCN5, SLC47A1, MTCL3, CATSPERB, BROX, WRN, OR9K2, STX5, CR2, GADL1, ZNF282, TAS1R1,
TYW2, PACRG, PLAC1, ABL1, HOMER3, IL22RA2, PRKN, CTSO, NEIL1, C2CD4C, SLC6A16, GPR19, TTC38, HACD4, FMN1, FABP6, CEP83, SRPK2, MISP3, TTC16, ADAM7, HDAC11, SHISA6, SNX16, SFXN5,
LAMC2, MAPRE2, GLYCTK, PLCB4, GPX8, TSHR, NCLN, CFAP107, PVR, CNTF, ERMP1, RNF183, BMPR2, ACP4, MRGPRD, PRPH2, DAAM1, FBP1, PRELID1, CFAP54, ADH1B, LIMA1, THAP3, RHOBTB1, PCBP2,
CEP164, FAM90A19, PLA2G3, TSPAN10, ADGRF4, PRPS2, HPGD, TREM2, ZNF583, RBBP8, PRR5, CMA1, TUBGCP3, BOC, RASSF6, PER1, ZNF551, TNFSF13, TNFSF12, ALDH7A1, KDM4A, FKBP4, PIDD1, BPIFB4, FUT8,
NPB, PIKFYVE, IMPDH2, TNFSF13B, DFFA, NDUFAF4, AP4S1, ZMAT5, VPS72, OPN4, LIAS, MS4A8, DRD5, AAMP, IFT22, CUL9, EPCIP, SMYD2, TMEM154, NPDC1, FAM169A, DPYSL4, BCL7B, PCARE, SLC68A1,
ATP10A, CYP4X1, OR2V2, DDIAS, ENO3, GRK1, OLR1, TTPAL, DNER, PACSIN1, SOD3, TTI1, OXNAD1, RPRD1B, GALNT1, FBXL13, ZNF45, AKT2, SOX15, MTNR1A, ARMC10, ABAT, MBOAT2, PITPNA, ARL4D,
UBASH3B, IFNGR1, DNAAF1, ELOVL2, AHSA1, CCDC90B, LGALS7B, STMN2, HNRNPC, NUP214, RHPN1, NT5C, TJP2, CACNA1C, INTU, ARMC5, ECPAS, CRCP, GNE, CPA1, ARL11, ASL, LGALS1, GPATCH3, MOCS1,
ATP13A5, SCN1B, IBTK, SPX, EPC2, ROBO1, GMEB1, HERC1, DPCD, MRTFB, MAPK3, NSUN3, AMER2, GABRG1, ZNF286A, MPP4, ARSI, TMEM245, MVP, NPVF, ALDOC, ANKRD40CL, MEIOC, ALG8, ITGB7,
ABHD12B, CNPY4, KPNA1, TAF6, PRNP, ATP1A4, TTLL2, PEMT, MMGT1, SRGAP2, TINAG, STIMATE, GPR149, ARL2, SREK1IP1, EIF3B, JMJD1C, HERPUD1, CCT4, VCPKMT, CKM, AZIN1, SPINK8, PPP4R4, TTL,
HAVCR2, SMARCA4, GPC1, CBLL1, BAHCC1, LZTR1, FLNB, RAP2B, DNASE1L3, AP1B1, TRMT13, SLC8A1, TGOLN2, SIX5, ZMAT4, CPNE9, RNF182, KIF5C, FDX2, ERLN, CEP112, MMP12, DEGS2, TNNI3, ARAP3,
RNASE4, UBE2E2, IHO1, SPDYE21, TMEM255B, HERC4, PCDHGA7, KCNH5, KCNH4, BNIP3, CYP2F1, METTL5, AGA-DT, SMIM39, CISH, MFGE8, MYF5, ACBD7, TXNL4A, KLHL36, SLC1A7, FBL, GCNT4, RFC5, SH3BGRL,
RBCK1, DACT3, CYP20A1, AARS2, S100A8, MINPP1, FBXO4, TPTE, SERPINB6, CRABP2, OR7G3, ASCC1, SPRY4, CCSER2, FAM3B, PTGFRN, C1QTNF1, ANAPC16, BCO2, COMMD9, TEX50, AQP2, RHOD, FGF4, STEAP1B,
PHF11, UTP25, DAPL1, PCM1, TNFRSF25, SCGB2A1, VWC2, RTP4, OR4C12, MICALL1, PGAM5, PDE6C, RAET1E, PPP1R16A, CAVIN2, EME1, FLVCR1, OPRD1, MYBPHL, CD7, VBP1, WNT10A, CLSPN, CUZD1, MYRIP,
NMUR2, FAM89B, RPUSD3, MLEC, LMO4, EDEM2, EGFL8, HID1, OTUD1, PCYT1B, ARRB2, STRADA, MBD4, PDE9A, GZMM, ZIK1, TOMM6, GSG1, FGL1, LRRN4CL, FKBP1B, OR5D18, COMTD1, GALNT6, PSTPIP2,
PKD1L3, KIAA1671, GYPE, DDX41, CELF2, NSMAF, ZNF23, SH3D19, HR, NUPR1, STARD10, GLRX, LRIG1, HOMEZ, PRPF18, B3GNT4, EIF5, SNAP47, CDS2, PLPP4, UQCC6, DAGLA, COL9A2, HDAC8, FZD6,
GALNT18, CRYM, CD300LG, CCDC88C, FKBP11, CD27, NOL6, P2RY1, VDAC2, SLC17A2, TSPAN11, WDR11, FOXH1, SCN3B, PATE3, OR51I2, EIF4EBP2, SYNGR1, NUP210L, TNRC6B, ABLIM1, ELOF1, VTCN1, PIK3R6, GEMIN4,
UPK1B, IL24, GID4, SLC35D3, ARHGAP8, SHOC1, LOC102724652, CD5L, CXCR1, DISC1, KCNJ14, SYTL1, TCN2, SS18L2, DZIP3, FOXB1, TNIP3, SNAP29, SDR9C7, RABEPK, DPP10, PRR15, GNPDA2, PI4KA, CIP2A,
H2BC18, RLIG1, CYP1A1, ABHD1, LRRC74A, CDSN, ARMC12, CEMIP2, H2BC4, LRRN3, HAGHL, STAB2, COX14, IFT52, DBH, IMP4, ASB14, CSTL1, PDIA6, STON1, VMA22, RIN1, PWP1, KLRG1, PSMD2,
AMIGO2, EPPK1, SSPN, TDRD3, CPNE2, SPATA46, PLPP7, DLGAP3, FLRT1, RNF121, KRT4, XPO4, PTK6, PFDN5, TNFRSF4, TNFAIP6, GPR151, CHAMP1, KLHL34, ARL5C, KIN, IDE, KIRREL1, WASHC2C, ADAM12,
NCR1, RNF125, IL22, EFCAB5, STOX1, CARNS1, FIBCD1, ERN1, SLC25A13, PSAPL1, KCTD16, MFHAS1, DHRS7, SDC3, AACS, EIF2D, MYT1, TREX2, WDR64, MCHR1, CFAP126, USP30, OR52B2, GNAT1, SYNJ2BP,
PCDHB6, TCF20, UBE2E3, DPY19L2, ARHGEF37, ZNF592, CREG1, ZFAND2B, MAPK8IP3, TNIP2, NPPB, OR6K3, ACSL1, ADD3, ACER1, FAM234A, DPH2, CA12, CCL5, UHMK1, RUSC1, IGSF1, F2RL1, MRGPRE, VPS35,
ZNF398, TTC8, GNG13, TUB, ACVR1B, E2F4, ORC6, KRT80, KMT5B, CALY, RAB27B, EPCAM, KISS1, DSC3, KRT222, CAMKMT, KCNK7, PHC3, PREPL, SERPIND1, TEX36, SERHL2, OR51T1, PPFIA1, PCDHA6,
SLC12A9, VAT1L, DYNC1I2, TBC1D19, FOLH1, CHD6, RNF7, HEATR4, CPAMD8, BCAN, CADM1, PALS1, ITGB1, TRAF6, MBTPS2, D2HGDH, UCKL1, MRPL30, STX1A, SELENOP, PLPPR3, GP1BB, AGBL1, AMTN, MYORG,
CRAMP1, HAMP, MIA3, RORA, RUFY1, CBFA2T3, HECW2, SULT1C4, CD34, DLX4, PLXNB3, HP1BP3, IFNL2, GET1, MTCH1, CTSZ, ABCB9, RMDN1, SNX32, CRH, FAM131A, ZNF449, NTN3, KIFC1, ANKRD9,
GPR83, ACSL5, UBE4B, CC2D1B, PRPF4, CMPK2, AGPAT1, CDC26, MMP16, LIPM, HCN4, BDP1, SPRR4, EXT2, SALL2, PSRC1, NETO2, MAD2L1BP, SASH3, CTDSPL2, PDE4C, PLPPR1, PCDH18, PKHD1L1, S100A14,
UBQLNL, NSUN5, ERC2, RALGAPA2, ADGRE5, GUK1, PYCR2, GGT6, BBS2, GPX3, SMIM47, PLA2G2F, NLRP2, IKZF2, SLC39A10, RTN4R, SMAP1, RELL1, OR52E4, PLA2G5, ZNF148, STT3A, SMIM1, MFN2, ANXA1,
NDST2, P2RY2, MAPKAP1, ANKHD1, PTCHD1, ANAPC15, DAG1, DCTN3, PRKDC, AAMDC, ITLN1, HES2, PLAAT5, IGSF9B, EEF1A2, PMS2, HEXA, CCDC85C, NRBF2, FN3K, NUAK1, KLHL30, CLIP4, RPS6KC1, GDF15,
AIMP2, PDPN, GFER, SAP30BP, ZP3, NLRP6, DNAH3, PTPRE, SCYL3, SMPX, STAT1, DHH, RPL8, DNAJB8, DHX34, C6orf89, SLC5A11, ARHGEF10L, NAA60, SRSF1, ARHGDIB, FOXC1, JADE1, CXCL13, CRYBG1

Link: https://jaspar.elixir.no/matrix/MA0591.2
